Organism: Homo sapiens
Source: Enrichr library TargetScan microRNA 2017
Set type: predicted targets of a microRNA
Resource: http://www.targetscan.org/

Genes (1184):
AAK1, AAR2, AARS2, ABCD1, ABCF2, ABHD12, ABHD2, ABL1, ACBD4, ACOT7, ACOX1, ACOXL, ACSL6, ACVR1B, ADAM12, ADAT1, ADCY9, ADD2, ADGRA1, ADGRB1, ADGRE5, ADGRF5, ADGRL1, ADM2, ADORA1,
AFG2A, AGAP2, AGO4, AGPAT3, AGPAT5, AHRR, AIRE, AK3, AKAIN1, AKAP7, AKR7L, AKT1, ALDH4A1, ALG2, ALKBH4, ALPK3, ALPP, ALS2CL, ALX4, ANGPT2, ANK1, ANKIB1, ANKRD12, ANKRD33B, ANKRD36B,
ANKRD40, ANKRD50, ANKRD52, ANKS6, ANKZF1, ANO10, ANTXR2, AP1B1, AP1G1, AP3S2, AP5Z1, APOBEC2, APOL6, AQP10, ARF1, ARFGAP1, ARFIP2, ARFRP1, ARGFX, ARHGAP39, ARHGEF37, ARHGEF9, ARIH2OS, ARL17A, ARL3,
ARPC4-TTLL3, ARPC5, ARPIN-AP3S2, ARPP19, AS3MT, ASGR1, ASIP, ASPNAT, ATCAY, ATG10, ATG14, ATG7, ATP11A, ATP2A2, ATP2A3, ATP2B2, ATP4A, ATP6V0A1, ATP8A1, ATXN7, BAHCC1, BARHL1, BATF, BCAS1, BCKDK,
BCL9L, BEND2, BET1L, BHMT2, BIN3, BLTP3A, BMERB1, BMF, BMPR2, BORCS7, BTN2A1, BTN3A2, C10orf55, C11orf21, C16orf90, C17orf107, C17orf75, C19orf25, C1GALT1, C1orf226, C1RL, C20orf203, C22orf23, C2orf68, C2orf72,
C8orf44, CA5B, CACFD1, CACNA1A, CACNA1B, CACNG7, CACNG8, CACYBP, CADM1, CALML3, CALN1, CAMK1D, CAMK2B, CAPN1, CAPN5, CASP10, CASZ1, CBLN2, CBX2, CCBE1, CCDC142, CCDC186, CCDC32, CCDC42, CCDC85B,
CCDC88C, CCDC93, CCL5, CCND1, CD109, CD300E, CD300LB, CD36, CD6, CD99L2, CDC34, CDH5, CDIP1, CDK9, CDKN2A, CDS2, CEACAM5, CENPBD1P, CEP350, CERK, CES3, CFAP410, CFAP418, CFLAR, CH25H,
CHI3L1, CHID1, CHRNA2, CHRNA4, CHST1, CHST3, CHST6, CHTF8, CIAO1, CISD2, CIT, CITED4, CLBA1, CLDN16, CLDN19, CLEC12A, CLEC16A, CLIP2, CLMN, CLN3, CLXN, CLYBL, CMKLR2, CNNM1, CNNM3,
CNNM4, CNST, CNTN1, CNTNAP2, COG5, COL11A2, COL4A2, COL6A1, COL6A2, COL6A3, COL9A2, COLQ, COMMD9, COMT, COPS7A, COPZ1, CPPED1, CPT1A, CRB2, CRB3, CRCP, CRK, CRX, CRYL1, CSF3,
CSMD2, CSNK1G1, CTDSP2, CTNNBIP1, CTSB, CTSF, CTSG, CUL3, CUX1, CXorf38, CYB5R3, CYP20A1, CYP21A2, CYP27C1, CYS1, CYTH3, D2HGDH, DAGLB, DBNDD1, DBT, DCAF10, DCAF16, DCLK3, DCUN1D2, DDOST,
DDX19A, DDX51, DENND5B, DEPDC1, DESI1, DFFA, DGKB, DGKE, DHCR7, DHODH, DHRS4, DHRS4L1, DHRS4L2, DIDO1, DIP2A, DISP3, DLGAP2, DLGAP4, DLX2, DMPK, DMRTA2, DNAAF10, DNAAF9, DNAI2, DNAJC11,
DNAJC18, DNAJC24, DNAJC5, DNAL1, DNASE2, DNM1L, DNM2, DOCK10, DOLPP1, DPH5, DPP9, DRC4, DSG3, DTX1, DUSP5, DUSP9, DUXA, EBF4, ECE1, ECSIT, EDN2, EDN3, EEF2K, EFHC1, EFHD2,
EGFL7, EHD1, EHD2, EHD3, EHMT1, EID2B, EIF1AD, EIF4EBP2, EIF4ENIF1, EIF4G1, EIF5AL1, ELAPOR1, ELMOD1, ENOX2, ENTPD6, EPB41, EPG5, EPHX3, ERCC4, ERLIN2, ERN1, ESYT2, ETS1, EVI5L, EXOC3-AS1,
EXOG, F13A1, F2R, FADS2, FAM163A, FAM167A, FAM177A1, FAM20B, FAM20C, FAM53B, FAM90A1, FAM90A7, FARP1, FBLIM1, FBRS, FBXL20, FBXO17, FBXO21, FBXO27, FBXO31, FBXO6, FBXW4, FCMR, FGD4, FGF4,
FIZ1, FKBP14, FKBP5, FLT1, FMN1, FNBP1, FOSB, FOXA2, FOXD2, FOXRED2, FSTL4, FUT2, FXN, FYRD1, FZD1, FZD3, GABBR1, GABRA3, GALM, GALNT16, GALNT4, GALNT6, GALNT9, GARRE1, GAS7,
GATA2, GATAD1, GATAD2A, GATC, GATD1, GDPD1, GGPS1, GIT2, GJC1, GJD3, GK5, GLB1L3, GLRX3, GMPR, GNB4, GNE, GNG7, GOLGA2, GOSR2, GP2, GPER1, GPR155, GPR15LG, GPR173, GPR35,
GPR82, GPRC5C, GPRIN1, GPX1, GRAMD4, GRB2, GREB1, GRIP2, GRIPAP1, GRN, GTF2H5, GTPBP1, GTPBP10, GUCD1, H6PD, HASPIN, HEATR3, HECTD4, HEPACAM, HES2, HIC2, HINT3, HIP1, HKDC1, HLA-DOA,
HMGN1, HMX1, HMX2, HNRNPDL, HOXA1, HOXA9, HOXB6, HOXD11, HOXD8, HPGDS, HRH4, HS6ST1, HS6ST3, HTR2C, HTT, HYCC2, IBA57, ICOSLG, IDO1, IFNAR1, IGDCC3, IGF2BP1, IL13RA1, IL17RA, IL21R,
IL3, IL6ST, ILRUN, INKA2, INO80D, INPP5E, IP6K1, IPO9, IQCC, IQSEC1, IQSEC3, IRF1, IRF4, IRF5, IRGQ, ISL1, ISLR2, ISM2, IST1, ITCH, ITGA2, ITPK1, ITPRID1, ITPRIPL2, JAKMIP3,
JCAD, JDP2, JHY, JKAMP, JMJD7, JRK, JUND, KATNIP, KBTBD12, KCMF1, KCNA7, KCNAB2, KCNH1, KCNIP2, KCNJ11, KCNJ12, KCNJ4, KCNJ5, KCNQ3, KCTD15, KDM4B, KDSR, KIAA0319L, KIAA0408, KIAA0930,
KIAA1549, KIF1A, KIF3B, KIF4B, KISS1R, KLC2, KLF13, KLF15, KLF17, KLHL21, KLHL5, KLK2, KLK9, KLLN, KLRG1, KREMEN1, KRTCAP3, KSR1, KXD1, LAIR1, LAMC2, LAMP2, LARS2, LASP1, LDLR,
LDLRAD4, LEP, LHFPL3, LHX3, LHX5, LIAS, LILRA5, LIMS1, LINC02694, LINC02872, LINC02908, LIPH, LLGL2, LLPH, LMBR1L, LMOD3, LMTK2, LNX1, LPAR2, LPP, LRG1, LRP2BP, LRPAP1, LRRC15, LRRC27,
LRRC32, LRRC57, LRRC58, LRRFIP2, LRRN4CL, LSG1, LTK, LYL1, LYRM7, MACROD2, MAFK, MAN1C1, MAP3K11, MAP3K14, MAPK3, MAPK4, MAPK8IP3, MAPKAP1, MAPKBP1, MAPT, MAST3, MAVS, MBOAT7, MBTPS1, MCHR1,
MCM4, MCTS1, MCUR1, MEAK7, MECR, MED22, MED29, MED6, MEGF8, METTL16, METTL21A, METTL2A, METTL2B, METTL8, MFAP5, MGLL, MGRN1, MICAL3, MICALL2, MIEF1, MIGA1, MISP, MLLT1, MLST8, MMAB,
MMP17, MOB3A, MOBP, MORN3, MPPED2, MR1, MRAS, MRPL11, MRPL30, MRPL52, MRPS16, MRTFB, MRTO4, MS4A15, MTAP, MTCL3, MTG2, MTHFR, MTHFSD, MTMR12, MTMR3, MTRFR, MTSS2, MXD4, MYCBPAP,
MYH6, MYO18A, MYO1C, MYO3A, MYO5A, MYOZ3, MYPOP, NAA40, NAA50, NAA60, NAB2, NANOS1, NAPG, NAV2, NCAPH, NCLN, NCOA7, NCOR2, NEK9, NEURL1, NEUROG1, NF2, NFASC, NFIC, NFS1,
NFX1, NHERF2, NHSL3, NIBAN1, NICN1, NKD1, NKG7, NKX2-5, NLRC3, NLRP8, NMUR1, NOM1, NOX4, NPR3, NPTX1, NPTXR, NR3C2, NRIP3, NSD2, NSL1, NTSR1, NUB1, NUBPL, NUMBL, NUP58,
NUP62, NUTM2G, NXPE3, NXPH4, OCRL, OLAH, OLFML2A, OLIG2, ONECUT2, OPA3, OPN5, ORAI2, OS9, OSBPL9, OSR1, OTUD6A, OTULIN, P2RX7, PACSIN2, PAGR1, PAICS, PALM, PALM2AKAP2, PARD3, PARD6G,
PARN, PARVG, PAX5, PAX7, PCDH11X, PCDH11Y, PCDHB11, PCDHB9, PCLAF, PCSK6, PCYOX1, PDCD1, PDCD2, PDE4C, PDE4DIP, PDE7A, PDGFA, PDHA1, PDK4, PDLIM2, PDLIM4, PDP2, PDXK, PEAK1, PEX13,
PFDN1, PGM2L1, PGPEP1, PHAX, PHF21B, PHF24, PHKA2, PHLPP2, PHOX2B, PID1, PIERCE2, PIGM, PIGX, PIK3C2B, PIP5K1C, PITPNM2, PITX1, PKMYT1, PKNOX1, PLA2G12A, PLA2G4C, PLA2G4D, PLCB3, PLCXD1, PLEKHB2,
PLXNA3, PNKD, PNMA3, PNMA8B, PNPLA1, PNPT1, POC1B-GALNT4, PODXL, POFUT2, POGLUT3, POLH, POLR1E, POLR2A, POLR2L, POLR3A, POMGNT2, POMT2, PPARA, PPARGC1B, PPFIA1, PPIE, PPM1K, PPP1R16B, PPP1R18, PPP1R3B,
PPP2R2C, PPP2R5C, PPP3CB, PRELP, PREX1, PRKAA2, PRKCI, PRKX, PRR30, PRRC2B, PRRG4, PRRT3, PSD4, PSEN2, PTGDR2, PTK6, PTPN14, PTPRT, RAB11A, RAB11FIP1, RAB11FIP3, RAB15, RAB22A, RAB2B, RAB31,
RAB3B, RAB3GAP2, RAB40C, RABGEF1, RABL2A, RABL2B, RABL3, RABL6, RANBP10, RANBP3, RAP2B, RAPGEF3, RAPGEF5, RASA4, RASSF6, RASSF8, RBBP5, RBM12, RBM15B, RBM19, RBM3, RBM41, RBM43, RBM8A, RCC1L,
REEP5, RFC2, RFX2, RFX4, RGS12, RGS3, RGS4, RGS9BP, RHOBTB2, RIPPLY3, RND2, RNF114, RNF126, RNF141, RNF157, RNF166, RNF170, RNF222, RNF26, RNF40, RNFT2, RPL28, RPRD1A, RPRD1B, RRAS,
RRP7A, RTL5, RTN4RL1, RTRAF, RUNDC1, RUNDC3A, RUSF1, S100PBP, S1PR3, S1PR4, SAE1, SAMD8, SANBR, SAP30BP, SASH1, SBNO2, SCARA3, SCN4B, SCRT2, SDK1, SDK2, SEC14L5, SEC22A, SECTM1, SEMA3G,
SEMA6B, SEPTIN6, SERBP1, SERPINF2, SETX, SFMBT2, SFT2D3, SGSH, SH2B1, SH2B3, SH3GLB1, SH3PXD2A, SHC1, SHC2, SHISA6, SHISAL1, SHOX2, SHPK, SHROOM4, SIGLEC11, SIGLEC15, SIN3B, SKI, SLC12A5, SLC15A2,
SLC16A14, SLC17A4, SLC18A2, SLC19A1, SLC22A23, SLC24A4, SLC25A18, SLC25A25, SLC25A4, SLC2A4RG, SLC2A6, SLC31A1, SLC35E2A, SLC35E3, SLC37A2, SLC38A2, SLC43A3, SLC44A4, SLC5A12, SLC66A2, SLC6A6, SLC6A9, SLC7A1, SLC7A11, SLC7A5,
SLC8A2, SLC9A8, SLCO2B1, SMAD5, SMCR8, SMG1, SMG6, SMIM20, SMOC1, SMPD4, SMTNL2, SMYD1, SMYD4, SNAP29, SNAPC1, SNTB2, SNX22, SNX33, SORCS2, SOX11, SOX12, SOX6, SPATA33, SPN, SPNS2,
SPRN, SPRY4, SPTB, SPTBN1, SRC, SRCIN1, SRGAP2, SS18L1, SSC5D, SSTR2, STARD9, STAT3, STEEP1, STK10, STK11, STK35, STX1B, STX2, STXBP4, STYK1, SUFU, SULT2A1, SUZ12, SYK, SYNPO2L,
SYNRG, SYS1, SYT12, SYT6, SYVN1, SZT2, TAB1, TAB3, TADA2B, TAF1, TAF1A, TAF1L, TAF8, TANC2, TAPBP, TATDN2, TBC1D13, TBC1D28, TBC1D2B, TBX1, TCAF1, TCF15, TCF7, TCOF1, TEAD1,
TENM1, TEP1, TFDP2, TFF3, TGFB3, THAP3, THAP4, THBD, THEM4, TIGAR, TIMM13, TIMM8A, TIMP3, TIPE1, TIPRL, TKFC, TLCD3B, TLCD4, TLE5, TLR6, TM2D1, TM2D2, TM7SF3, TMC4, TMC5,
TMEM105, TMEM106A, TMEM120B, TMEM127, TMEM130, TMEM132C, TMEM132E, TMEM134, TMEM18, TMEM184B, TMEM184C, TMEM217, TMEM236, TMEM242, TMEM248, TMEM25, TMEM38A, TMEM41A, TMEM45B, TMEM63C, TMEM86A, TMF1, TNFRSF10D, TNFSF14, TNNI1,
TNPO2, TNPO3, TNRC6B, TOB2, TOMM20, TOR4A, TPM3, TPM4, TRAF1, TRAF3, TRAF5, TRAF7, TRAM2, TRAPPC13, TRIM10, TRIM25, TRIM26, TRIM29, TRIM62, TRIM66, TRIM8, TRMT10B, TRMT2B, TRNAU1AP, TRPC4AP,
TRPM7, TSEN2, TSPAN11, TSPAN14, TTBK1, TTI2, TTLL12, TTLL3, TTPAL, TTYH3, TUBD1, TXLNG, UACA, UBA52, UBFD1, UBXN2A, UCHL5, UCK2, UCP3, UFSP1, UGGT1, UHRF1, ULBP1, ULK1, UNC13A,
UNKL, UQCRB, UQCRQ, URB1, UROS, USP22, USP36, USP46, UTP23, VAV2, VAV3, VAX1, VCF2, VDR, VENTX, VGLL3, VPS13C, VPS9D1, VSTM4, WBP2, WDR31, WDR45B, WDR81, WTIP, WWC1,
XIAP, XRN1, YEATS2, YPEL1, YPEL2, ZBED1, ZBTB24, ZBTB42, ZBTB43, ZBTB45, ZBTB46, ZBTB8A, ZCCHC24, ZCCHC8, ZDHHC20, ZDHHC3, ZDHHC9, ZFHX4, ZFR2, ZFTA, ZIC4, ZKSCAN3, ZMIZ1, ZNF148, ZNF205,
ZNF276, ZNF282, ZNF319, ZNF395, ZNF429, ZNF430, ZNF431, ZNF446, ZNF483, ZNF491, ZNF492, ZNF497, ZNF518A, ZNF547, ZNF561, ZNF587, ZNF589, ZNF626, ZNF665, ZNF667, ZNF669, ZNF696, ZNF710, ZNF714, ZNF740,
ZNF76, ZNF766, ZNF783, ZNF793, ZNF865, ZNRF3, ZSCAN2, ZSWIM1, ZYG11B

Gene set: hsa-miR-4740-3p
